Organism: Candida dubliniensis CD36
Source: Gene Ontology annotations
Aspect: biological process
Evidence codes: IEA electronic annotation

Genes annotated directly (1):
- SEC23 (GTPase-activating protein): acts upstream of or within, IEA

GO term: COPII-coated vesicle budding
The evagination of an endoplasmic reticulum membrane, resulting in formation of a COPII-coated vesicle.
Identifier: GO:0090114
Parent terms: is a vesicle budding from membrane; part of endoplasmic reticulum to Golgi vesicle-mediated transport
